Gene set: MP:0008272 abnormal endochondral bone ossification
Species: Mus musculus
Database: Enrichr library MGI Mammalian Phenotype 2017
Set type: genes associated with a phenotype

Genes (21):
- Gpc3 (glypican 3)
- Ror2 (receptor tyrosine kinase-like orphan receptor 2)
- Fgfr3 (fibroblast growth factor receptor 3)
- Ptgs2 (prostaglandin-endoperoxide synthase 2)
- Col2a1 (collagen, type II, alpha 1)
- Mks1 (MKS transition zone complex subunit 1)
- Xylt1 (xylosyltransferase 1)
- Scube2 (signal peptide, CUB domain, EGF-like 2)
- Arid5b (AT-rich interaction domain 5B)
- Fgfr2 (fibroblast growth factor receptor 2)
- Fat4 (FAT atypical cadherin 4)
- Gdf5 (growth differentiation factor 5)
- Dchs1 (dachsous cadherin related 1)
- Gli3 (GLI-Kruppel family member GLI3)
- Hspg2 (perlecan (heparan sulfate proteoglycan 2))
- Cdkn1c (cyclin dependent kinase inhibitor 1C)
- Npr2 (natriuretic peptide receptor 2)
- Amer1 (APC membrane recruitment 1)
- Asah1 (N-acylsphingosine amidohydrolase 1)
- Papss2 (3'-phosphoadenosine 5'-phosphosulfate synthase 2)
- Acp5 (acid phosphatase 5, tartrate resistant)
